# palmitoyl-(protein) hydrolase activity (GO:0008474)

Organism: Homo sapiens
Source: miEAA, GO Annotations indirect mature

microRNAs (190):
hsa-let-7a-5p, hsa-let-7b-5p, hsa-let-7c-5p, hsa-let-7d-5p, hsa-let-7e-5p, hsa-let-7f-5p, hsa-let-7g-5p, hsa-let-7i-5p, hsa-miR-101-3p, hsa-miR-106b-5p, hsa-miR-1200, hsa-miR-1236-5p, hsa-miR-1238-5p, hsa-miR-1245a, hsa-miR-1245b-5p, hsa-miR-1247-3p, hsa-miR-1252-3p, hsa-miR-1252-5p, hsa-miR-1257, hsa-miR-125a-5p, hsa-miR-125b-5p, hsa-miR-1277-5p, hsa-miR-128-3p, hsa-miR-1292-3p, hsa-miR-1294,
hsa-miR-1303, hsa-miR-136-5p, hsa-miR-145-5p, hsa-miR-1538, hsa-miR-15b-5p, hsa-miR-16-5p, hsa-miR-1827, hsa-miR-183-5p, hsa-miR-186-3p, hsa-miR-190a-3p, hsa-miR-1915-5p, hsa-miR-193a-3p, hsa-miR-193b-3p, hsa-miR-193b-5p, hsa-miR-194-3p, hsa-miR-197-3p, hsa-miR-19a-3p, hsa-miR-19b-3p, hsa-miR-202-3p, hsa-miR-208a-5p, hsa-miR-208b-5p, hsa-miR-216a-3p, hsa-miR-222-3p, hsa-miR-223-5p, hsa-miR-26b-3p,
hsa-miR-26b-5p, hsa-miR-27a-3p, hsa-miR-27b-3p, hsa-miR-296-3p, hsa-miR-29a-3p, hsa-miR-29c-3p, hsa-miR-3074-3p, hsa-miR-30a-5p, hsa-miR-30b-5p, hsa-miR-30c-5p, hsa-miR-30d-5p, hsa-miR-30e-5p, hsa-miR-3136-3p, hsa-miR-3142, hsa-miR-3174, hsa-miR-3182, hsa-miR-3190-5p, hsa-miR-320a-3p, hsa-miR-339-5p, hsa-miR-34b-3p, hsa-miR-3606-3p, hsa-miR-3609, hsa-miR-3614-3p, hsa-miR-3614-5p, hsa-miR-3622a-3p,
hsa-miR-3622b-3p, hsa-miR-3646, hsa-miR-3658, hsa-miR-3662, hsa-miR-3664-3p, hsa-miR-3667-3p, hsa-miR-3671, hsa-miR-3681-3p, hsa-miR-3929, hsa-miR-411-5p, hsa-miR-423-3p, hsa-miR-4252, hsa-miR-4276, hsa-miR-4297, hsa-miR-4324, hsa-miR-4433a-3p, hsa-miR-4435, hsa-miR-4458, hsa-miR-4476, hsa-miR-4477a, hsa-miR-4478, hsa-miR-4481, hsa-miR-4489, hsa-miR-4493, hsa-miR-4500,
hsa-miR-4508, hsa-miR-4533, hsa-miR-4639-5p, hsa-miR-4644, hsa-miR-4649-3p, hsa-miR-4650-5p, hsa-miR-4652-3p, hsa-miR-4662a-5p, hsa-miR-4695-5p, hsa-miR-4722-5p, hsa-miR-4745-3p, hsa-miR-4745-5p, hsa-miR-4747-3p, hsa-miR-4755-3p, hsa-miR-4758-5p, hsa-miR-4765, hsa-miR-4766-5p, hsa-miR-4768-3p, hsa-miR-4781-5p, hsa-miR-4793-3p, hsa-miR-483-5p, hsa-miR-485-5p, hsa-miR-495-3p, hsa-miR-501-5p, hsa-miR-5011-5p,
hsa-miR-508-5p, hsa-miR-5094, hsa-miR-510-5p, hsa-miR-511-3p, hsa-miR-512-5p, hsa-miR-513a-3p, hsa-miR-513a-5p, hsa-miR-513c-3p, hsa-miR-515-5p, hsa-miR-5190, hsa-miR-519e-5p, hsa-miR-520g-3p, hsa-miR-520h, hsa-miR-526b-5p, hsa-miR-544b, hsa-miR-545-5p, hsa-miR-548a-3p, hsa-miR-548ah-5p, hsa-miR-548ar-3p, hsa-miR-548az-3p, hsa-miR-548e-3p, hsa-miR-548f-3p, hsa-miR-5580-3p, hsa-miR-5581-5p, hsa-miR-5582-3p,
hsa-miR-5688, hsa-miR-5693, hsa-miR-578, hsa-miR-590-3p, hsa-miR-603, hsa-miR-607, hsa-miR-629-3p, hsa-miR-640, hsa-miR-642a-3p, hsa-miR-642b-3p, hsa-miR-6500-3p, hsa-miR-6507-5p, hsa-miR-6512-3p, hsa-miR-665, hsa-miR-6720-5p, hsa-miR-6765-3p, hsa-miR-6808-5p, hsa-miR-6832-5p, hsa-miR-6849-3p, hsa-miR-6867-5p, hsa-miR-6876-5p, hsa-miR-6884-3p, hsa-miR-6884-5p, hsa-miR-6893-5p, hsa-miR-7-1-3p,
hsa-miR-7-2-3p, hsa-miR-7-5p, hsa-miR-7155-3p, hsa-miR-7160-5p, hsa-miR-744-5p, hsa-miR-766-3p, hsa-miR-7703, hsa-miR-8055, hsa-miR-8062, hsa-miR-8079, hsa-miR-8485, hsa-miR-892b, hsa-miR-921, hsa-miR-940, hsa-miR-98-5p
